Organism: Homo sapiens
Source: Probes & Drugs

Targets (4):
- TYK2 (tyrosine kinase 2): inhibitor; biochemical pActivity 7.66
- JAK1 (Janus kinase 1): inhibitor; biochemical pActivity 7.48
- JAK2 (Janus kinase 2): inhibitor, modulator; biochemical pActivity 9.14; cellular pActivity 7.39; drug target
- JAK3 (Janus kinase 3): inhibitor; biochemical pActivity 7.41

Compound: ilginatinib
